# RNA-DNA hybrid ribonuclease activity

Organism: Candida dubliniensis CD36
Source: Gene Ontology annotations
Aspect: molecular function
Evidence codes: IEA electronic annotation

Catalysis of the endonucleolytic cleavage of RNA in RNA-DNA hybrids to 5'-phosphomonoesters.

Genes annotated directly (2):
- KEM1 (chromatin-binding exonuclease): enables, IEA
- RNH1 (Rnh1p): enables, IEA

Identifier: GO:0004523
Synonyms: calf thymus ribonuclease H activity; ribonuclease H activity; RNase H activity
Parent terms: is a RNA endonuclease activity producing 5'-phosphomonoesters, hydrolytic mechanism
